Organism: Caenorhabditis elegans
Source: WormBase anatomy annotations

Genes expressed here (3):
- ttll-11 (Tubulin polyglutamylase ttll-11): WBPaper00053343
- tba-9 (Tubulin alpha chain): WBPaper00036195
- tbb-4 (Tubulin beta-4 chain): WBPaper00036195

Further genes annotated to more specific terms (69):
AH6.3, aptf-4, arl-13, arl-6, bas-1, bbs-1, bbs-2, bbs-5, bbs-8, cat-2, ceh-13, ceh-48, ces-2, che-13, che-2, chn-1, cho-1, crim-1, cwp-1, cwp-2, cwp-3, cwp-4, daf-25, dmd-3, dop-4,
eat-20, eat-4, eff-1, egl-2, egl-46, flp-11, flp-12, flp-17, flp-18, flp-19, flp-5, flp-6, gly-2, hlh-10, hsp-43, ida-1, ins-2, kal-1, ldb-1, lov-1, mab-20, mab-21, mab-23, mab-3, mec-6,
nhr-22, nphp-1, osm-12, osm-5, pdfr-1, pkd-2, rcan-1, smp-1, smp-2, sop-3, srd-1, srw-140, ten-1, twk-9, unc-103, unc-130, unc-17, unc-18, unc-47

Structure: ray neuron type A
type A neuron in male sensory ray.
Identifier: WBbt:0006972
Parent terms: is a ray neuron
Child terms with annotated genes: R5A (54); R7A (52); R9A (55); R1A (52); R2A (53); R3A (50); R4A (52); R6A (54); R8A (51)
